Gene list: layer 1 of PCx
Species: Mus musculus
Database: Enrichr library Allen Brain Atlas
Set type: genes expressed above or below the brain average in a brain structure
Resource: http://www.brain-map.org/

Up-regulated or higher (301):
Abcd2, Acad10, Acap1, Acer1, Acer3, Acp3, Acrv1, Acsm3, Adat1, Adrb1, Agmat, Arhgap9, Arl15, Arpp19, Asf1a, Aspscr1, Banp, Batf3, Bet1l, Bhmt, Bicdl2, Bloc1s1, Blvrb, Bmp1, Bsnd,
C10ORF32, C14ORF79, C17ORF50, C19ORF40, Camp, Casp8, Cav2, Ccdc86, Ccng2, Ccnt1, Cd300e, Cd7, Cdca3, Cdh26, Ceacam19, Cebpe, Cela2a, Celf5, Cfap57, Chac2, Chrnd, Cip2a, Clcnkb, Cldn17, CLEC18B,
Cnr2, Creb3l4, Crppa, Ctu1, Cubn, Cwf19l1, CXORF56, Cyb5d1, Cybrd1, Cyld, Dact2, Dclre1b, Dctn6, Dctpp1, Ddn, Ddx19a, Dennd1c, Dhh, Dhrs3, Dhrs7c, Dlgap2, Dlgap3, Dmbt1, Dnajb13, Dtwd1,
Duoxa2, Dusp18, Dusp6, E2f7, Edn2, Efnb1, Egln1, Eif4ebp1, Enc1, Enpp3, Eps8l3, Epsti1, Exoc8, Ext2, Extl1, F10, Fadd, Fam110d, Fam124a, Fbxl14, Fezf2, Foxk1, Frmd6, FUT10, Fuz,
Fzd3, G2e3, Gabrr1, Gatad2b, Gca, Ggt6, Gimap6, Gipc1, Gipr, Gnrhr, Gp6, Gprasp3, Gsc2, Gsdma, Haus7, Hbegf, Hebp2, Hmgcll1, Hoxb3, Hoxd12, Hpgds, Icam2, Id2, Igfbp6, Igfn1,
Igsf5, Il13, Il17b, Il17ra, Il1rapl2, Il23a, Immp2l, Inpp5d, Kcnb1, Rbp2, KIAA0101, Klf10, Klhdc1, Klhl4, Klk5, Krt24, Krt82, Lca5l, Lcn12, Lipc, Lipf, Lmtk2, Loxl1, Lrrc8b, Lsm6,
Ltk, Mad2l2, Mageh1, Man1a2, Map3k10, Map4k1, Mapk4, Mboat2, Hgf, Mrpl14, Mtbp, Mxd1, Myl2, Mylk3, Myo1b, Ncapg, Nectin3, Nedd4l, Neil3, Nfatc4, Nlrp3, Nmrk2, Noc4l, Nol4, Npbwr1,
Tec, Nrtn, Nudt5, Nudt6, Ocstamp, Oip5, Omd, Or52h1, Orc6, Osgep, Otud4, P2rx1, Padi4, Pak5, Pak6, Pawr, Pck1, Pck2, Pcsk9, Pdcd1lg2, Pde7b, Pde8b, Pdk1, Pdzrn3, Pla2g4b,
Plekha4, Plpp2, Polr2h, Polr3f, Pop1, Ppfibp2, Ppp1r14d, Ppp1r3f, Prex1, Prnd, Procr, Prr9, Psmb3, Pstpip1, Ptk2, Qtman, Rab17, Rab6a, Rasal3, Rasgef1c, Rassf3, Rbbp4, Rbm7, Rilpl2, Cck,
Rnaseh1, Rnf146, Scamp4, Sec22a, Selenok, Sema3g, Septin8, Serpinb11, Sesn2, Sgsm3, Sh3pxd2a, Sinhcaf, Slc39a1, Slc41a2, Slc4a11, Slc5a12, Slc75a1, Smad3, Smc4, Smtnl1, Snx9, Spef2, Spry2, Srpk2, Stard3,
Stard8, Stat4, Sult1c2, Tab2, Tap2, TAS2R16, TAS2R41, Tbp, Tcaf2, Tdg, Tecpr2, Tent5b, Tes, Tg, Tgm4, Tigd2, Tinagl1, Tlcd3a, Tlnrd1, Tmbim4, Tmed6, Tmem121b, Tmem151a, Tmem198, Tmem221,
Tmprss11e, Tnfaip8l1, Tomm40, Tram1l1, Trem2, Tril, Trim11, Trim28, Txndc12, U2af2, Ube2t, Ulbp1, Usp43, Utp25, Vangl1, Vasn, Vip, Xpo5, Zc3h18, Zdhhc8, Zfp407, Zfp830, ZNF280B, ZNF282, ZNF416,
ZNF446

Down-regulated or lower (300):
Abca2 Abcd3 Acsf3 Acsl5 Acta2 Actb Actg2 Adam23 Adcyap1r1 Adprh Aldh2 Aldh5a1 Aldoa Aplp1 Apoe Arhgef17 Arl6ip1 Arrb1 Arrdc3 Dok1 Aspa Atn1 Atp13a5 Atp1a4 Atp1b3
Atp2b3 Atp5f1c Atp6ap2 Atp6v0b Atp6v0e2 Atp6v1c1 Atp6v1e1 Atxn2l Aurkaip1 AW554918 Barhl2 Bcan Bcl2l1 Bsg C20ORF194 C6ORF136 Ca2 Cacna2d2 Canx Ccdc47 Ccdc6 Cct4 Cd248 Cd81 Cdc50a
Celf4 Cenpf Cfdp1 Chchd10 Chchd2 Chd2 Chd6 Clstn3 Cntfr Cope Creb5 Crtc3 Cryab Csde1 Cst3 Ctsb Ctsd CTSV Cuedc2 Cul4b Daam2 Dcaf11 Dctn2 Ddx17 Ddx24
Dennd5a Dgat1 Dnajc11 Dnajc18 Dop1a Dpp6 Dync1i1 Ech1 Eef1a2 Eif4g2 Elovl6 Eno2 Ephb1 Espl1 Etnk1 Exosc5 Fa2h Faim2 Fam114a2 FAM127C Fasn Fastk Flywch1 Frmd4b Gabarap
Gabarapl1 Gars1 Ghitm Glul Golga7 Got2 Gpr137 Gpr37l1 Gprc5b Grina Gstp1 Gtf2ird1 Habp4 Haghl Hdac11 Hdac6 Hdlbp Heatr5b Hs6st2 Hsd17b11 Hspa4l Idh3g Inpp5b Ip6k2 Isyna1
Itm2b Jun Kazn Keap1 Kif1a Klhdc2 Krt26 Leng8 Lhx9 Limk2 Map3k4 Mapre3 Mdh2 Mecp2 Mgrn1 Mical3 Mobp Mog Morf4l2 Mrps15 Mrps7 mt-Nd3 Mag Mtss2 Mybbp1a
Myh11 Naca Nae1 Ncs1 Drg1 Ndrg2 Ndufa6 Ndufb10 Ndufs3 Ndufs8 Ndufv2 Ndufv3 Nfasc Ngdn Nicn1 Nol12 Npc1 Npr2 Nrsn2 Nsg1 Nup98 Oaz1 Ocln Ogdh Olig1
Osbpl9 P4hb Pacs2 Paip2 Paip2b Pcyt2 Pdgfrb Pdxk Peg3 Pelo Pgam1 Phgdh Pias2 Pik3c2b Pja1 Plekhb2 Plp1 Polr2m Mbp Prkar1a Prr18 Psma6 Psmb1 Psmb11 Psmb5
Ptdss2 Puf60 Qki Rab13 Rab21 Rab6b Rad21 Rap1gap Rasa1 Rbm4 Rcn2 Rgs5 Rgs7 Rnd3 Rnf13 Rnf14 Snurf Rpl13a Rpl15 Rpl17 Rpl23 Rpl26 Rpl28 Rpl4 Rpl7a
Rps27a Rpsa Rusc1 S100a16 Scamp5 Scg3 Scoc Scrib Sec61g Selenop Sema6d Serinc3 Serinc5 Serpinb6a Sesn3 Sez6l2 Sgms1 Sirt2 Slc25a11 Slc25a3 Slc35a5 Slc39a7 Slco3a1 Smyd2 Snap47
Snrpn Sos2 Sox10 Spag9 Spock2 Sqstm1 Stmn3 Stx16 Sucla2 Sult4a1 Surf1 Tbc1d9b Tbkbp1 Tcf25 Tecr Tjap1 Tmbim1 Tmem163 Tmem184b Tmem242 Tmem59 Tmod2 Tnfaip6 Tnfrsf21 Tppp3
Tpst1 Tpt1 Trpm2 Tshz1 Tspan2 Tspan3 Tspyl4 Tuba1a Tuba1b TUBA3E Tubb2b Tubb3 Ube2l3 Ubn2 Uckl1 Umps Unc5b Uqcrfs1 Vdac1 Vdac3 Wbp1 Wbp2 Wdfy3 Wscd1 Zfp219
